Factor: KLF5 (KLF transcription factor 5) (part 4 of 7)
Species: Homo sapiens
Database: GTRD 20.06
Method: at least one ChIP-seq meta-cluster of the factor in the promoter, -1000 to +100 bp from the transcription start site

Bound genes, continued:
ENSG00000283233, ENSG00000283234, ENSG00000283251, ENSG00000283270, ENSG00000283299, ENSG00000283312, ENSG00000283321, ENSG00000283332, ENSG00000283352, ENSG00000283411, ENSG00000283430, ENSG00000283485, ENSG00000283515, ENSG00000283528, ENSG00000283549, ENSG00000283563, ENSG00000283580, ENSG00000283590, ENSG00000283619, ENSG00000283625, ENSG00000283635, ENTPD1-AS1, ENTPD2, ENTPD3-AS1, ENTPD4,
ENTPD5, ENTPD6, ENTPD7, ENTPD8, ENTR1, ENTREP1, ENTREP2, ENTREP3, ENY2, EOGT, EOLA1, EOLA1-DT, EOLA2, EOLA2-DT, EP300, EP300-AS1, EP400, EP400P1, EPAS1, EPB41, EPB41L1, EPB41L2, EPB41L3, EPB41L4A, EPB41L4A-DT,
EPB41L4B, EPB41L5, EPC1, EPC1-AS1, EPC2, EPCAM, EPCIP-AS1, EPDR1, EPG5, EPHA1, EPHA1-AS1, EPHA10, EPHA2, EPHA3, EPHA4, EPHA5, EPHA5-AS1, EPHA6, EPHA7, EPHB1, EPHB3, EPHB4, EPHB6, EPHX1, EPHX2,
EPHX3, EPHX4, EPIC1, EPIST, EPM2A, EPM2A-DT, EPM2AIP1, EPN1, EPN2, EPN3, EPO, EPOR, EPPIN, EPPK1, EPRS1, EPS15, EPS15-AS1, EPS15L1, EPS8, EPS8L1, EPS8L2, EPS8L3, EPSTI1, ERAL1, ERAP1,
ERBB2, ERBB3, ERBB4, ERBIN, ERC1, ERC2, ERCC1, ERCC2, ERCC3, ERCC4, ERCC5, ERCC6, ERCC6L, ERCC6L2, ERCC6L2-AS1, ERCC8, ERF, ERFE, ERG28, ERGIC1, ERGIC2, ERGIC3, ERH, ERI1, ERI2,
ERI3, ERICH1, ERICH5, ERICH6, ERICH6-AS1, ERLEC1, ERLIN1, ERLIN2, ERLN, ERMAP, ERMARD, ERMP1, ERN1, ERN2, ERO1A, ERO1B, ERP27, ERP29, ERP44, ERRFI1, ERV3-1, ERVH48-1, ERVK3-1, ERVMER34-1, ESAM,
ESAM-AS1, ESCO1, ESCO2, ESD, ESF1, ESPL1, ESPN, ESPNL, ESR2, ESRG, ESRP1, ESRP2, ESRRA, ESRRB, ESRRG, ESS2, ESYT1, ESYT2, ESYT3, ETAA1, ETF1, ETFA, ETFB, ETFBKMT, ETFDH,
ETFRF1, ETHE1, ETNK1, ETNK1-DT, ETNK2, ETS1, ETS1-AS1, ETS2, ETV1, ETV2, ETV3, ETV4, ETV5, ETV6, ETV7, EVA1A, EVA1A-AS, EVA1B, EVA1C, EVC, EVI2A, EVI5, EVI5L, EVL, EVPL,
EVPLL, EVX1, EVX1-AS, EWSAT1, EWSR1, EXD1, EXD2, EXD3, EXO1, EXO5, EXOC1, EXOC2, EXOC3, EXOC3L4, EXOC4, EXOC5, EXOC6, EXOC6B, EXOC7, EXOC8, EXOG, EXOSC1, EXOSC10, EXOSC2, EXOSC3,
EXOSC4, EXOSC5, EXOSC6, EXOSC7, EXOSC8, EXOSC9, EXPH5, EXT1, EXT2, EXTL2, EXTL3, EXTL3-AS1, EYA1, EYA2, EYA2-AS1, EYA3, EYA4, EYS, EZH1, EZH2, EZR, EZR-AS1, F10, F11-AS1, F11R,
F12, F2, F2R, F2RL1, F3, F8, FA2H, FAABTP, FAAH, FAAH2, FAAP100, FAAP20, FAAP24, FABP3, FABP5, FABP5P3, FADD, FADS1, FADS2, FADS3, FAF1, FAF2, FAH, FAHD1, FAHD2A,
FAIM, FALEC, FAM107B, FAM110A, FAM110C, FAM111A, FAM111A-DT, FAM111B, FAM114A1, FAM114A2, FAM117A, FAM117B, FAM120A, FAM120AOS, FAM120B, FAM120C, FAM124A, FAM131A, FAM131B, FAM131B-AS2, FAM131C, FAM133B, FAM135A, FAM13A, FAM13B,
FAM13C, FAM149A, FAM149B1, FAM151A, FAM151B, FAM151B-DT, FAM156A, FAM157A, FAM161A, FAM161B, FAM162A, FAM167A, FAM168A, FAM168B, FAM169A, FAM169BP, FAM171A1, FAM171A2, FAM171B, FAM174A, FAM174A-DT, FAM174B, FAM174C, FAM178B, FAM181B,
FAM184A, FAM185A, FAM187A, FAM193A, FAM193B, FAM199X, FAM204A, FAM20A, FAM20B, FAM20C, FAM216A, FAM217B, FAM218A, FAM219A, FAM219B, FAM21EP, FAM220A, FAM221A, FAM221B, FAM222A, FAM222A-AS1, FAM222B, FAM227A, FAM227B, FAM228B,
FAM229A, FAM229B, FAM234A, FAM241A, FAM241B, FAM24B, FAM32A, FAM3A, FAM3B, FAM3C, FAM3D, FAM43A, FAM47E, FAM47E-STBD1, FAM50A, FAM50B, FAM53A, FAM53B, FAM66C, FAM76A, FAM76B, FAM78B, FAM81A, FAM86B1, FAM86B3P,
FAM86C1P, FAM86C2P, FAM86DP, FAM86EP, FAM86FP, FAM86GP, FAM86HP, FAM86JP, FAM86KP, FAM86MP, FAM89A, FAM89B, FAM8A1, FAM91A1, FAN1, FANCA, FANCB, FANCD2, FANCD2OS, FANCE, FANCG, FANCI, FANCL, FANCM, FANK1,
FAR1, FAR2, FARP1, FARP2, FARS2, FARSA, FARSB, FAS, FASLG, FASN, FASTK, FASTKD1, FASTKD2, FASTKD3, FASTKD4, FASTKD5, FAT1, FAT3, FAT4, FAU, FAUP4, FAXDC2, FBF1, FBH1, FBLIM1,
FBLN1, FBLN5, FBN1, FBN1-DT, FBN2, FBN3, FBP1, FBRS, FBRSL1, FBXL12, FBXL13, FBXL14, FBXL15, FBXL16, FBXL17, FBXL18, FBXL19, FBXL19-AS1, FBXL2, FBXL20, FBXL3, FBXL4, FBXL5, FBXL6, FBXL8,
FBXL9P, FBXO10, FBXO11, FBXO15, FBXO16, FBXO17, FBXO2, FBXO21, FBXO22, FBXO24, FBXO25, FBXO27, FBXO3, FBXO30, FBXO31, FBXO32, FBXO33, FBXO34, FBXO34-AS1, FBXO36, FBXO38, FBXO4, FBXO41, FBXO42, FBXO43,
FBXO44, FBXO45, FBXO46, FBXO47, FBXO48, FBXO5, FBXO6, FBXO7, FBXO8, FBXO9, FBXW11, FBXW2, FBXW4, FBXW5, FBXW7, FBXW8, FBXW9, FCF1, FCF1P10, FCGRT, FCHO1, FCHO2, FCHSD1, FCHSD2, FCRL3-AS1,
FCRL4, FCRL5, FCSK, FDFT1, FDPS, FDX1, FDX2, FDXACB1, FDXR, FECH, FEM1A, FEM1B, FEM1C, FEN1, FENDRR, FER, FER1L4, FER1L6-AS1, FERMT1, FERMT2, FERMT3, FERRY3, FEZ2, FEZF1, FEZF1-AS1,
FFAR2, FFAR4, FGA, FGB, FGD2, FGD3, FGD4, FGD5-AS1, FGD6, FGF1, FGF11, FGF12-AS1, FGF14, FGF18, FGF19, FGF2, FGF20, FGF22, FGF5, FGF8, FGF9, FGFBP1, FGFBP3, FGFR1, FGFR1OP2,
FGFR2, FGFR3, FGFR4, FGFRL1, FGGY, FGR, FH, FHAD1, FHAD1-AS1, FHDC1, FHIP1A, FHIP1A-DT, FHIP1B, FHIP2A, FHIT, FHL1, FHL1P1, FHL2, FHOD1, FHOD3, FIBCD1, FIBP, FICD, FIG4, FIGN,
FIGNL1, FILIP1L, FILNC1, FIP1L1, FIRRE, FIRRM, FIS1, FITM2, FIZ1, FJX1, FKBP10, FKBP11, FKBP14, FKBP15, FKBP1A, FKBP1B, FKBP2, FKBP3, FKBP4, FKBP5, FKBP7, FKBP8, FKBP9, FKBPL, FLAD1,
FLCN, FLG-AS1, FLII, FLJ12825, FLJ13224, FLJ20712, FLJ30679, FLJ33534, FLJ38576, FLNA, FLNB, FLNB-AS1, FLNC, FLOT1, FLOT2, FLRT3, FLT3, FLT3LG, FLT4, FLVCR1, FLVCR1-DT, FLVCR2, FLVCR2-AS1, FLYWCH1, FLYWCH2,
FMC1, FMC1-LUC7L2, FMN1, FMN2, FMNL1, FMNL2, FMNL3, FMO4, FMO5, FMO9P, FMR1, FMR1-AS1, FN1, FN3K, FN3KRP, FNBP1, FNBP1L, FNBP4, FNDC1-AS1, FNDC11, FNDC3A, FNDC3B, FNDC4, FNDC5, FNIP1,
FNIP2, FNTA, FNTB, FO704657.1, FOCAD, FOCAD-AS1, FOLR1, FOS, FOSB, FOSL1, FOSL2, FOXA1, FOXA2, FOXA3, FOXB1, FOXC1, FOXC2, FOXD1, FOXD3, FOXD3-AS1, FOXF1, FOXF2, FOXH1, FOXI1, FOXJ1,
FOXJ2, FOXJ3, FOXK1, FOXK2, FOXL1, FOXL2, FOXL2NB, FOXM1, FOXN2, FOXN3, FOXN3-AS1, FOXO1, FOXO3, FOXO4, FOXP1, FOXP2, FOXP4, FOXP4-AS1, FOXQ1, FOXRED1, FOXRED2, FP565171.1, FPGS, FPGT, FPGT-TNNI3K,
FRA10AC1, FRAS1, FRAT1, FRAT2, FREM2, FRG1, FRG1-DT, FRG1BP, FRG1CP, FRG1HP, FRK, FRMD1, FRMD3, FRMD3-AS1, FRMD4A, FRMD4B, FRMD5, FRMD6, FRMD6-AS1, FRMD8, FRMPD1, FRMPD2, FRRS1, FRS2, FRS3,
FRY, FRYL, FSAF1, FSCN1, FSD1, FSD1L, FSIP1, FSTL1, FSTL3, FSTL5, FTCDNL1, FTH1, FTL, FTLP10, FTO, FTSJ1, FTSJ3, FTX, FUBP1, FUBP3, FUCA1, FUCA2, FUNDC1, FUNDC2, FUOM,
FURIN, FUS, FUT2, FUT3, FUT4, FUT8, FUZ, FXN, FXR1, FXR2, FXYD2, FXYD3, FXYD4, FXYD5, FXYD6, FXYD6-AS1, FXYD6-FXYD2, FXYD7, FYB1, FYCO1, FYN, FYRD1, FYTTD1, FZD1, FZD2,
FZD4, FZD4-DT, FZD5, FZD6, FZD7, FZD8, FZD9, FZR1, G0S2, G2E3, G3BP1, G3BP2, G6PC3, G6PD, GAA, GAB1, GAB2, GABARAP, GABARAPL1, GABARAPL2, GABBR1, GABBR2, GABPA, GABPB1, GABPB2,
GABRE, GACAT2, GAD1, GADD45A, GADD45B, GADD45G, GADD45GIP1, GAK, GAL3ST1, GAL3ST2, GAL3ST4, GALC, GALE, GALK1, GALK2, GALM, GALNS, GALNT1, GALNT10, GALNT11, GALNT12, GALNT13, GALNT14, GALNT18, GALNT2,
GALNT3, GALNT4, GALNT6, GALNT7, GALNT7-DT, GALNT8, GALNT9, GALNTL5, GALT, GAMT, GAN, GANAB, GANC, GAPDH, GAPDHP22, GAR1, GAR1-DT, GAREM1, GAREM2, GARIN5A, GARNL3, GARRE1, GARS1, GART, GAS1,
GAS1RR, GAS2, GAS2L1, GAS2L3, GAS5, GAS6, GAS6-DT, GAS7, GASK1A, GAST, GATA2, GATA3, GATA3-AS1, GATA4, GATA6, GATA6-AS1, GATAD1, GATAD2A, GATAD2B, GATB, GATC, GATD1, GATD1-DT, GATD3, GATM,
GAU1, GBA1, GBA1LP, GBA2, GBF1, GBP2, GBP6, GBX1, GBX2, GCA, GCAT, GCAWKR, GCC1, GCC2, GCC2-AS1, GCDH, GCH1, GCHFR, GCK, GCLC, GCLM, GCN1, GCNT1, GCNT2, GCNT3,
GCOM1, GCSH, GDA, GDAP1, GDAP2, GDE1, GDF11, GDF15, GDF5, GDF9, GDI1, GDI2, GDPD1, GDPD3, GDPD4, GDPD5, GDPGP1, GEM, GEMIN2, GEMIN4, GEMIN5, GEMIN6, GEMIN7, GEMIN8, GEN1,
GET1, GET3, GET4, GFAP, GFER, GFI1, GFI1B, GFM1, GFM2, GFOD1, GFOD2, GFOD3P, GFPT1, GFPT2, GFRA1, GFRA2, GFRA3, GFUS, GFY, GGA1, GGA2, GGA3, GGACT, GGCT, GGCTP1,
GGCX, GGH, GGN, GGNBP2, GGPS1, GGT1, GGT5, GGT6, GGT7, GGTA1, GHDC, GHET1, GHITM, GHR, GHRH, GID4, GID8, GIGYF1, GIGYF2, GIHCG, GIN1, GINM1, GINS1, GINS2, GINS3,
GINS4, GIPC1, GIPC2, GIPR, GIRGL, GIT1, GIT2, GJA1, GJA3, GJB1, GJB2, GJB3, GJB4, GJB6, GJB7, GJC1, GJD3, GK, GK5, GKAP1, GLA, GLB1, GLB1L, GLB1L2, GLB1L3,
GLCCI1, GLCE, GLE1, GLG1, GLI1, GLI2, GLI3, GLI4, GLIPR1L2, GLIPR2, GLIS1, GLIS2, GLIS3, GLIS3-AS1, GLMN, GLMP, GLO1, GLOD4, GLOD5, GLRX, GLRX2, GLRX3, GLRX5, GLS, GLS2,
GLT8D1, GLT8D2, GLTC1, GLTP, GLTPD2, GLUD1, GLUD1P2, GLUD1P3, GLUL, GLYATL1-AS1, GLYCTK, GLYR1, GM2A, GMCL1, GMDS, GMDS-DT, GMEB1, GMEB2, GMFB, GMFG, GMIP, GMNC, GMNN, GMPPA, GMPPB,
GMPR, GMPR2, GMPS, GNA11, GNA12, GNA13, GNA15, GNAI1, GNAI2, GNAI3, GNAL, GNAO1, GNAO1-DT, GNAQ, GNAS, GNAS-AS1, GNAT2, GNAZ, GNB1, GNB1-DT, GNB1L, GNB2, GNB4, GNB5, GNE,
GNG12, GNG12-AS1, GNG2, GNG4, GNG5, GNG7, GNG8, GNL1, GNL2, GNL3, GNL3L, GNMT, GNPAT, GNPDA1, GNPDA2, GNPNAT1, GNPTAB, GNPTG, GNRH1, GNRHR2, GNS, GOLGA1, GOLGA2, GOLGA3, GOLGA4,
GOLGA4-AS1, GOLGA5, GOLGA7, GOLGA7B, GOLGA7B-DT, GOLGA8B, GOLGB1, GOLIM4, GOLM1, GOLM2, GOLPH3, GOLPH3L, GOLT1A, GOLT1B, GON4L, GON7, GOPC, GORAB, GORAB-AS1, GORASP1, GORASP2, GOSR1, GOSR2, GOT1, GOT1-DT,
GOT2, GPA33, GPAA1, GPALPP1, GPAM, GPANK1, GPAT3, GPAT4, GPATCH1, GPATCH11, GPATCH2, GPATCH2L, GPATCH3, GPATCH4, GPATCH8, GPBP1, GPBP1L1, GPC1, GPC1-AS1, GPC2, GPC3, GPC4, GPC5-AS1, GPC6, GPCPD1,
GPD1, GPD1L, GPD2, GPER1, GPHA2, GPHN, GPHRA, GPHRB, GPI, GPKOW, GPM6A, GPM6B, GPN1, GPN2, GPN3, GPNMB, GPR107, GPR108, GPR132, GPR135, GPR137, GPR137C, GPR146, GPR150, GPR153,
GPR155, GPR156, GPR157, GPR158, GPR160, GPR161, GPR162, GPR173, GPR176, GPR176-DT, GPR180, GPR19, GPR199P, GPR20, GPR27, GPR3, GPR35, GPR37, GPR39, GPR55, GPR63, GPR68, GPRC5A, GPRC5B, GPRC5C,
GPRC5D-AS1, GPRIN1, GPRIN2, GPS1, GPS2, GPSM1, GPSM2, GPSM3, GPT, GPT2, GPX1, GPX2, GPX3, GPX4, GPX8, GRAMD1A, GRAMD1B, GRAMD1C, GRAMD2A, GRAMD2B, GRAMD4, GRB10, GRB14, GRB2, GRB7,
GREB1, GREB1L, GREB1L-DT, GREM2, GREP1, GRHL1, GRHL2, GRHL2-DT, GRHL3, GRHPR, GRID1, GRIFIN, GRIK3, GRIK4, GRIN1, GRIN2A, GRIN2C, GRINA, GRIP2, GRIPAP1, GRK2, GRK3, GRK3-AS1, GRK4, GRK5,
GRK6, GRM4, GRM8, GRN, GRPEL1, GRPEL2, GRSF1, GRTP1, GRWD1, GS1-24F4.2, GSAP, GSC, GSDMA, GSDMB, GSDMC, GSDMD, GSE1, GSEC, GSK3A, GSK3B, GSK3B-DT, GSKIP, GSN, GSPT1, GSR,
GSS, GSTA1, GSTA3, GSTA4, GSTCD, GSTK1, GSTM1, GSTM4, GSTO1, GSTO2, GSTO3P, GSTP1, GSTZ1, GSX1, GTF2A1, GTF2A1-AS1, GTF2A2, GTF2B, GTF2E1, GTF2E2, GTF2F1, GTF2F2, GTF2H1, GTF2H2C, GTF2H3,
GTF2H4, GTF2H5, GTF2I, GTF2IP12, GTF2IRD1, GTF2IRD1P1, GTF3A, GTF3C1, GTF3C2, GTF3C2-AS2, GTF3C3, GTF3C4, GTF3C5, GTF3C6, GTPBP1, GTPBP2, GTPBP3, GTPBP4, GTPBP6, GTPBP8, GTSE1, GTSE1-DT, GUCA2A, GUCD1, GUCY1A1,
GUCY1B1, GUCY2C, GUCY2D, GUF1, GUK1, GULP1, GUSB, GUSBP1, GUSBP11, GUSBP2, GUSBP5, GVQW3, GXYLT1, GXYLT2, GYG1, GYG2, GYG2P1, GYPC, GYS1, GZF1, H1-0, H1-1, H1-10, H1-2, H1-3,
H1-4, H1-9P, H2AC10P, H2AC11, H2AC12, H2AC13, H2AC14, H2AC15, H2AC17, H2AC20, H2AC21, H2AC25, H2AC6, H2AC7, H2AC8, H2AJ, H2AX, H2AZ1, H2AZ2, H2AZ2-DT, H2BC10, H2BC11, H2BC12, H2BC13, H2BC14,
H2BC15, H2BC17, H2BC20P, H2BC21, H2BC26, H2BC4, H2BC5, H2BC6, H2BC7, H2BC8, H2BC9, H3-3A, H3-3B, H3C1, H3C10, H3C11, H3C12, H3C5P, H3C6, H3C8, H3C9P, H3P41, H4C1, H4C11, H4C12,
H4C13, H4C16, H4C2, H4C3, H4C4, H4C5, H4C8, H6PD, HAAO, HABP2, HABP4, HACD1, HACD2, HACD3, HACE1, HACL1, HACL2, HADH, HADHA, HADHB, HAGH, HAGHL, HAGLR, HAND1, HAND2,
HAND2-AS1, HAP1, HAPLN1, HAPLN2, HAPLN3, HAPSTR1, HAR1B, HARBI1, HARS1, HARS2, HAS2, HAS2-AS1, HAS3, HASPIN, HAT1, HAUS1, HAUS2, HAUS3, HAUS4, HAUS5, HAUS5-DT, HAUS6, HAUS7, HAUS8, HAVCR2,
HAX1, HBEGF, HBP1, HBS1L, HCAR2, HCFC1, HCFC1R1, HCFC2, HCG15, HCG18, HCG20, HCG25, HCG27, HCG9, HCLS1, HCN3, HCP5, HCRTR1, HDAC1, HDAC10, HDAC11, HDAC11-AS1, HDAC2, HDAC3, HDAC4,
HDAC4-AS1, HDAC5, HDAC6, HDAC7, HDAC8, HDAC9, HDDC2, HDDC3, HDGF, HDGFL2, HDGFL3, HDHD2, HDHD3, HDHD5, HDHD5-AS1, HDIP1, HDLBP, HEATR1, HEATR3, HEATR4, HEATR5A, HEATR5A-DT, HEATR5B, HEATR6, HEBP1,
HEBP2, HECA, HECTD1, HECTD2, HECTD3, HECTD4, HECW1, HECW2, HECW2-AS1, HEG1, HEIH, HELB, HELLS, HELQ, HELZ, HELZ2, HEMK1, HEMK2, HENMT1, HEPH, HERC1, HERC3, HERC4, HERC5, HERC6,
HERPUD1, HERPUD2, HERPUD2-AS1, HES1, HES2, HES4, HES5, HES6, HEXA, HEXA-AS1, HEXB, HEXD, HEXIM1, HEXIM2, HEXIM2-AS2, HEY1, HEY2, HEY2-AS1, HEYL, HGFAC, HGH1, HGS, HGSNAT, HHAT, HHATL,
HHEX, HHIP, HHIP-AS1, HHIPL2, HHLA2, HIBADH, HIBCH, HIC1, HIC2, HID1, HIF1A, HIF1A-AS3, HIF1AN, HIF3A, HIGD1A, HIGD1AP13, HIGD2A, HIGD2B, HIKESHI, HILPDA, HILPDA-AS1, HINFP, HINT1, HINT2, HINT3,
HIP1, HIP1R, HIPK1, HIPK1-AS1, HIPK2, HIPK3, HIRA, HIRIP3, HIST1H3B, HIST1H3C, HIVEP1, HIVEP2, HIVEP3, HJURP, HJV, HK1, HK2, HK2-DT, HKDC1, HLA-A, HLA-B, HLA-C, HLA-DMA, HLA-DOB, HLA-DQA1,
HLA-DRB1, HLA-E, HLA-F, HLA-F-AS1, HLA-J, HLA-K, HLA-V, HLCS, HLCS-AS1, HLF, HLTF, HLTF-AS1, HLX, HLX-AS1, HM13, HM13-AS1, HM13-IT1, HMBOX1, HMBS, HMCES, HMCN1, HMCN2, HMG20A, HMG20B, HMGA1,
HMGA2, HMGB1, HMGB2, HMGB3, HMGB3P22, HMGCL, HMGCLL1, HMGCR, HMGCS1, HMGN1, HMGN1P19, HMGN2, HMGN3, HMGN4, HMGN5, HMGXB3, HMGXB4, HMMR, HMOX1, HMOX2, HMSD, HMX1, HMX3, HNF1A, HNF1A-AS1,
HNF1B, HNF4A, HNF4A-AS1, HNF4G, HNMT, HNRNPA0, HNRNPA1, HNRNPA2B1, HNRNPA3, HNRNPA3P12, HNRNPAB, HNRNPC, HNRNPD, HNRNPDL, HNRNPF, HNRNPH1, HNRNPH2, HNRNPH3, HNRNPK, HNRNPL, HNRNPLL, HNRNPM, HNRNPR, HNRNPU, HNRNPUL1,
HNRNPUL2, HNRNPUL2-BSCL2, HOGA1, HOMER1, HOMER2, HOMER3, HOMEZ, HOOK1, HOOK2, HOOK3, HOTAIRM1, HOXA-AS3, HOXA1, HOXA10, HOXA10-AS, HOXA10-HOXA9, HOXA11, HOXA11-AS, HOXA13, HOXA2, HOXA3, HOXA4, HOXA5, HOXA6, HOXA7,
HOXA9, HOXB-AS1, HOXB-AS3, HOXB13, HOXB2, HOXB3, HOXB4, HOXB5, HOXB6, HOXB7, HOXB8, HOXB9, HOXC-AS1, HOXC-AS2, HOXC10, HOXC13, HOXC13-AS, HOXC4, HOXC5, HOXC6, HOXC9, HOXD1, HOXD10, HOXD11, HOXD13,
HOXD3, HOXD8, HP1BP3, HPCA, HPCAL1, HPCAL4, HPDL, HPF1, HPGD, HPN, HPRT1, HPS1, HPS3, HPS4, HPS5, HPS6, HPSE, HR, HRAS, HRC, HRCT1, HRH1, HRK, HROB, HS1BP3,
HS1BP3-IT1, HS2ST1, HS3ST1, HS3ST3A1, HS3ST3B1, HS3ST5, HS6ST1, HS6ST3, HSBP1, HSBP1L1, HSCB, HSD11B1-AS1, HSD11B1L, HSD11B2, HSD17B1, HSD17B1-AS1, HSD17B10, HSD17B11, HSD17B12, HSD17B14, HSD17B2, HSD17B4, HSD17B6, HSD17B7, HSD17B7P2,
HSD17B8, HSD3B7, HSDL1, HSDL2, HSF1, HSF2, HSF2BP, HSF4, HSH2D, HSP90AA1, HSP90AB1, HSP90B1, HSPA12A, HSPA13, HSPA14, HSPA1A, HSPA1B, HSPA1L, HSPA2, HSPA2-AS1, HSPA4, HSPA4L, HSPA5, HSPA5-DT, HSPA6,
HSPA8, HSPA9, HSPB1, HSPB2, HSPB2-C11orf52, HSPB6, HSPB8, HSPBAP1, HSPBP1, HSPD1, HSPE1, HSPE1-MOB4, HSPG2, HSPH1, HTATIP2, HTATSF1, HTD2, HTR3A, HTR5A, HTR6, HTR7, HTR7P1, HTRA2, HTT, HTT-AS,
HUNK, HUS1, HUWE1, HYAL1, HYAL2, HYAL3, HYCC1, HYCC2, HYI, HYI-AS1, HYKK, HYLS1, HYOU1, HYPK, IAH1, IARS1, IARS2, IBA57, IBA57-DT, IBTK, ICA1, ICA1L, ICAM1, ICAM2, ICAM3,
ICAM4, ICAM4-AS1, ICAM5, ICE1, ICE2, ICMT, ICMT-DT, ID1, ID2, ID2-AS1, ID3, ID4, IDE, IDH1, IDH1-AS1, IDH2, IDH3A, IDH3B, IDH3G, IDI1, IDI2-AS1, IDNK, IDS, IDUA, IER2,
IER3, IER5, IER5L, IFFO1, IFFO2, IFI16, IFI27, IFI27L1, IFI27L2, IFI30, IFI35, IFI6, IFIH1, IFIT1, IFIT2, IFIT5, IFITM2, IFITM3, IFNAR1, IFNAR2, IFNGR1, IFNGR2, IFNLR1, IFRD1, IFRD2,
IFT122, IFT140, IFT172, IFT20, IFT22, IFT25, IFT27, IFT38, IFT43, IFT46, IFT52, IFT54, IFT56, IFT57, IFT70A, IFT70B, IFT74, IFT74-AS1, IFT80, IFT81, IFT88, IFTAP, IGDCC3, IGDCC4, IGF1R,
IGF2, IGF2-AS, IGF2BP1, IGF2BP2, IGF2BP2-AS1, IGF2BP3, IGF2R, IGFBP2, IGFBP4, IGFBP6, IGFBP7, IGFL2, IGFL2-AS1, IGFL4, IGFLR1, IGHMBP2, IGHV3-19, IGKC, IGKV6D-41, IGLV1-36, IGLV1-47, IGLV3-21, IGLV9-49, IGSF1, IGSF10,
IGSF23, IGSF3, IGSF8, IGSF9, IGSF9B, IHH, IK, IKBIP, IKBKB, IKBKB-DT, IKBKE, IKBKG, IKZF2, IKZF3, IKZF4, IKZF5, IL10RA, IL10RB, IL11, IL11RA, IL12A, IL12B, IL13RA1, IL15, IL15RA,
IL16, IL17B, IL17C, IL17D, IL17RA, IL17RB, IL17RC, IL17RD, IL17RE, IL17REL, IL18, IL18BP, IL18R1, IL19, IL1A, IL1R1, IL1R2, IL1RAP, IL1RN, IL20, IL20RA, IL20RB, IL22RA1, IL23A, IL2RB,
IL2RG, IL31RA, IL32, IL34, IL36R, IL36RN, IL3RA, IL4I1, IL4R, IL5, IL5RA, IL6, IL6R, IL6ST, IL6ST-DT, IL7, ILDR1, ILDR2, ILF2, ILF3, ILF3-DT, ILK, ILKAP, ILRUN, ILRUN-AS1,
IMMP1L, IMMP2L, IMMT, IMP3, IMP4, IMPA1, IMPA2, IMPACT, IMPDH1, IMPDH2, IMPG1, INAFM1, INAVA, INCA1, INCENP, INF2, ING1, ING2, ING2-DT, ING3, ING4, ING5, INGX, INHA, INHBA,
INIP, INKA1, INKA2, INKA2-AS1, INMT, INO80, INO80B, INO80B-WBP1, INO80C, INO80D, INO80E, INPP1, INPP4A, INPP4B, INPP5A, INPP5B, INPP5D, INPP5E, INPP5F, INPP5J, INPP5K, INPPL1, INSIG1, INSIG1-DT, INSIG2,
INSM1, INSM2, INSR, INSRR, INSYN1, INTS1, INTS10, INTS11, INTS12, INTS13, INTS14, INTS15, INTS2, INTS3, INTS4, INTS5, INTS6, INTS6-AS1, INTS6L-AS1, INTS7, INTS8, INTS9, INTU, INVS, IP6K1,
IP6K2, IPMK, IPO11, IPO13, IPO4, IPO5, IPO7, IPO8, IPO9, IPO9-AS1, IPPK, IQANK1, IQCB1, IQCC, IQCE, IQCH, IQCH-AS1, IQCK, IQCN, IQGAP1, IQGAP2, IQGAP3, IQSEC1, IQSEC2, IQUB,
IRAG1, IRAG1-AS1, IRAK1, IRAK1BP1, IRAK2, IRAK4, IREB2, IRF1, IRF2, IRF2-DT, IRF2BP1, IRF2BP2, IRF2BPL, IRF3, IRF5, IRF6, IRF7, IRF8, IRF9, IRGQ, IRS1, IRS2, IRS4, IRX2, IRX3,
IRX5, ISCA1, ISCA2, ISCU, ISG15, ISG20, ISG20L2, ISL1, ISL1-DT, ISL2, ISLR, ISLR2, ISM2, ISOC1, ISOC2, IST1, ISX, ISY1, ISY1-RAB43, ISYNA1, ITCH, ITFG1, ITFG2, ITFG2-AS1, ITGA1,
ITGA10, ITGA2, ITGA2-AS1, ITGA2B, ITGA3, ITGA4, ITGA5, ITGA6, ITGA7, ITGA8, ITGA9-AS1, ITGAE, ITGAM, ITGAV, ITGB1, ITGB1-DT, ITGB1BP1, ITGB2, ITGB3, ITGB3BP, ITGB4, ITGB5, ITGB6, ITGB7, ITGB8,
ITIH1, ITK, ITM2B, ITM2C, ITPA, ITPK1, ITPKA, ITPKB, ITPKC, ITPR1, ITPR1-DT, ITPR2, ITPR3, ITPRID2, ITPRIP, ITPRIPL1, ITPRIPL2, ITSN1, ITSN2, IVD, IVL, IVNS1ABP, IWS1, IYD, IZUMO1,
IZUMO4, JADE1, JADE2, JADE3, JAG1, JAG2, JAGN1, JAK1, JAK2, JAK3, JAKMIP1, JAKMIP1-DT, JAKMIP2, JAM3, JARID2, JARID2-AS1, JAZF1, JCAD, JDP2, JKAMP, JMJD1C, JMJD1C-AS1, JMJD4, JMJD6, JMJD7,
JMJD7-PLA2G4B, JMJD8, JMY, JOSD1, JOSD2, JPH1, JPH2, JPT1, JPT2, JPX, JRK, JRKL, JSRP1, JTB, JTB-DT, JUN, JUNB, JUND, JUP, KALRN, KANK1, KANK2, KANK3, KANSL1, KANSL1-AS1,
KANSL1L, KANSL2, KANSL3, KANTR, KARS1, KAT14, KAT2B, KAT5, KAT6A, KAT6B, KAT7, KAT8, KATNA1, KATNAL1, KATNAL2, KATNB1, KATNBL1, KATNIP, KAZALD1, KAZALD1-DT, KAZN, KBTBD11, KBTBD11-AS1, KBTBD11-OT1, KBTBD2,
KBTBD3, KBTBD4, KBTBD6, KBTBD6-DT, KBTBD7, KBTBD8, KC877392.1, KCMF1, KCNA2, KCNA4, KCNAB1, KCNAB2, KCNB1, KCNB2, KCNC1, KCNC3, KCNC4, KCNC4-DT, KCND1, KCNE3, KCNF1, KCNG1, KCNG3, KCNH1, KCNH2,
KCNH3, KCNH4, KCNH6, KCNH8, KCNIP1-AS1, KCNIP2, KCNIP2-AS1, KCNIP3, KCNJ1, KCNJ10, KCNJ11, KCNJ12, KCNJ2, KCNJ2-AS1, KCNJ4, KCNJ5, KCNJ5-AS1, KCNJ6, KCNJ8, KCNK1, KCNK10, KCNK12, KCNK15, KCNK3, KCNK5,
KCNK6, KCNK7, KCNMB4, KCNN1, KCNN2, KCNN3, KCNN4, KCNQ1, KCNQ1OT1, KCNQ2, KCNQ4, KCNS1, KCNS2, KCNS3, KCNT1, KCNT2, KCP, KCTD1, KCTD10, KCTD11, KCTD12, KCTD13, KCTD14, KCTD15, KCTD16,
KCTD17, KCTD18, KCTD19, KCTD2, KCTD20, KCTD21, KCTD21-AS1, KCTD3, KCTD5, KCTD6, KCTD7, KCTD8, KCTD9, KDELR1, KDELR2, KDELR3, KDF1, KDM1A, KDM1B, KDM2A, KDM2B, KDM3A, KDM3B, KDM4A, KDM4B,
KDM4C, KDM4D, KDM5A, KDM5B, KDM5C, KDM6A, KDM6B, KDM7A, KDM7A-DT, KDM8, KDSR, KDSR-DT, KEAP1, KGD4, KHDC1, KHDC1-AS1, KHDC4, KHDRBS1, KHDRBS3, KHK, KHNYN, KHSRP, KIAA0040, KIAA0232, KIAA0319,
KIAA0319L, KIAA0513, KIAA0586, KIAA0753, KIAA0825, KIAA0930, KIAA1143, KIAA1191, KIAA1217, KIAA1328, KIAA1549, KIAA1586, KIAA1614, KIAA1671, KIAA1958, KIAA2013, KICS2, KIDINS220, KIF11, KIF12, KIF13A, KIF13B, KIF14, KIF15, KIF16B,
KIF17, KIF18A, KIF18B, KIF1A, KIF1B, KIF1C, KIF20A, KIF20B, KIF21A, KIF21B, KIF22, KIF23, KIF23-AS1, KIF26A, KIF26B-AS1, KIF27, KIF2A, KIF2C, KIF3A, KIF3B, KIF3C, KIF4A, KIF5B, KIF6, KIF7,
KIF9, KIFAP3, KIFBP, KIFC1, KIFC2, KIFC3, KIN, KIRREL1, KIRREL3, KISS1R, KIT, KITLG, KIZ, KL, KLC1, KLC2, KLC3, KLC4, KLF10, KLF11, KLF13, KLF14, KLF15, KLF16, KLF2,
KLF2-DT, KLF3, KLF4, KLF5, KLF6, KLF7, KLHDC1, KLHDC10, KLHDC2, KLHDC3, KLHDC4, KLHDC7B, KLHDC8B, KLHDC9, KLHL11, KLHL12, KLHL13, KLHL17, KLHL18, KLHL2, KLHL20, KLHL21, KLHL22, KLHL24, KLHL25,
KLHL26, KLHL27, KLHL28, KLHL29, KLHL30, KLHL32, KLHL35, KLHL36, KLHL42, KLHL5, KLHL6-AS1, KLHL7, KLHL8, KLHL9, KLK1, KLK10, KLK11, KLK12, KLK13, KLK15, KLK2, KLK4, KLK6, KLK8, KLLN,
KLRG1, KLRG2, KLRK1, KMO, KMT2A, KMT2B, KMT2C, KMT2D, KMT2E, KMT5A, KMT5B, KMT5C, KNDC1, KNL1, KNOP1, KNSTRN, KNTC1, KPNA1, KPNA2, KPNA3, KPNA4, KPNA5, KPNA6, KPNA7, KPNB1,
KPNB1-DT, KPTN, KRABD2, KRABD3, KRABD4, KRABD5, KRAS, KRCC1, KREMEN1, KREMEN2, KRI1, KRIT1, KRR1, KRT1, KRT13, KRT15, KRT16, KRT16P4, KRT17, KRT18, KRT18P12, KRT19, KRT2, KRT23, KRT36,
KRT4, KRT5, KRT7, KRT7-AS, KRT8, KRT80, KRT86, KRT8P12, KRT9, KRTAP3-1, KRTAP5-11, KRTAP5-AS1, KRTCAP2, KRTCAP3, KRTDAP, KSR1, KSR2, KTN1, KTN1-AS1, KXD1, KY, KYAT1, KYAT3, L1CAM, L2HGDH,
L3HYPDH, L3MBTL1, L3MBTL2, L3MBTL3, LACC1, LACTB, LACTB2, LACTB2-AS1, LAD1, LAGE3, LAMA1, LAMA2, LAMA3, LAMA4, LAMA5, LAMB1, LAMB2, LAMB3, LAMC1, LAMC2, LAMC3, LAMP1, LAMP2, LAMP3, LAMTOR1,
LAMTOR2, LAMTOR3, LAMTOR4, LAMTOR5, LAMTOR5-AS1, LANCL1, LANCL2, LAP3, LAPTM4A, LAPTM4B, LARGE1, LARGE1-AS1, LARGE2, LARP1, LARP1B, LARP4, LARP4B, LARP4B-DT, LARP6, LARP7, LARS1, LARS2, LAS1L, LASP1, LAT,
LAT2, LATS1, LATS2, LBH, LBHD1, LBR, LBX1, LBX1-AS1, LBX2, LBX2-AS1, LCA5L, LCDR, LCIIAR, LCK, LCLAT1, LCMT1, LCMT1-AS1, LCMT2, LCN2, LCN8, LCNL1, LCOR, LCORL, LCP1, LCTL,
LDAF1, LDAH, LDB1, LDB3, LDHA, LDHB, LDHC, LDHD, LDLR, LDLRAD3, LDLRAD4, LDLRAP1, LEF1, LEF1-AS1, LEFTY1, LEFTY2, LEKR1, LEMD1, LEMD2, LEMD3, LENG1, LENG8, LENG8-AS1, LENG9, LEO1,
LEPR, LEPROT, LEPROTL1, LETM1, LETM2, LETMD1, LETR1, LFNG, LGALS1, LGALS2, LGALS3, LGALS3BP, LGALS4, LGALS8, LGALS9, LGALSL, LGI4, LGMN, LGR4, LGR5, LGR6, LGSN, LHB, LHFPL2, LHFPL4,
LHFPL5, LHFPL6, LHFPL7, LHPP, LHX1, LHX2, LHX3, LHX4, LHX6, LHX9, LIAS, LIF, LIF-AS1, LIF-AS2, LIFR, LIFR-AS1, LIG1, LIG3, LIG4, LILRB3, LIMA1, LIMCH1, LIMD1, LIMD2, LIME1,
LIMK1, LIMK2, LIMS1, LIN28B, LIN37, LIN52, LIN54, LIN7B, LIN7C, LIN9, LINC-PINT, LINC00112, LINC00113, LINC00158, LINC00173, LINC00222, LINC00229, LINC00240, LINC00254, LINC00303, LINC00339, LINC00365, LINC00426, LINC00466, LINC00467,
LINC00471, LINC00472, LINC00473, LINC00479, LINC00484, LINC00494, LINC00501, LINC00513, LINC00540, LINC00543, LINC00570, LINC00574, LINC00589, LINC00612, LINC00626, LINC00632, LINC00642, LINC00652, LINC00662, LINC00665, LINC00667, LINC00668, LINC00680, LINC00682, LINC00687,
LINC00690, LINC00703, LINC00706, LINC00707, LINC00853, LINC00856, LINC00857, LINC00862, LINC00863, LINC00869, LINC00881, LINC00885, LINC00886, LINC00896, LINC00898, LINC00910, LINC00921, LINC00933, LINC00937, LINC00939, LINC00941, LINC00954, LINC00957, LINC00973, LINC01003,
LINC01010, LINC01011, LINC01012, LINC01020, LINC01028, LINC01089, LINC01093, LINC01098, LINC01101, LINC01115, LINC01116, LINC01117, LINC01124, LINC01126, LINC01128, LINC01132, LINC01133, LINC01134, LINC01140, LINC01144, LINC01145, LINC01152, LINC01168, LINC01194, LINC01201,
LINC01215, LINC01224, LINC01227, LINC01229, LINC01260, LINC01270, LINC01271, LINC01273, LINC01275, LINC01276, LINC01278, LINC01290, LINC01315, LINC01336, LINC01342, LINC01347, LINC01348, LINC01350, LINC01353, LINC01354, LINC01356, LINC01359, LINC01366, LINC01376, LINC01391,
LINC01392, LINC01393, LINC01398, LINC01399, LINC01402, LINC01409, LINC01411, LINC01414, LINC01426, LINC01431, LINC01446, LINC01451, LINC01460, LINC01465, LINC01482, LINC01484, LINC01494, LINC01503, LINC01504, LINC01508, LINC01513, LINC01518, LINC01523, LINC01537, LINC01547,
LINC01549, LINC01551, LINC01558, LINC01559, LINC01562, LINC01564, LINC01569, LINC01572, LINC01585, LINC01587, LINC01600, LINC01605, LINC01607, LINC01623, LINC01629, LINC01635, LINC01644, LINC01664, LINC01671, LINC01686, LINC01703, LINC01708, LINC01716, LINC01730, LINC01738,
LINC01748, LINC01750, LINC01767, LINC01770, LINC01775, LINC01778, LINC01780, LINC01781, LINC01816, LINC01823, LINC01833, LINC01843, LINC01844, LINC01852, LINC01856, LINC01864, LINC01876, LINC01878, LINC01910, LINC01932, LINC01960, LINC01962, LINC01970, LINC01972, LINC01978,
LINC01990, LINC02003, LINC02014, LINC02015, LINC02018, LINC02026, LINC02028, LINC02029, LINC02044, LINC02068, LINC02069, LINC02078, LINC02098, LINC02112, LINC02122, LINC02139, LINC02166, LINC02175, LINC02193, LINC02202, LINC02205, LINC02213, LINC02226, LINC02236, LINC02243,
LINC02245, LINC02256, LINC02259, LINC02275, LINC02280, LINC02282, LINC02288, LINC02321, LINC02323, LINC02325, LINC02331, LINC02343, LINC02352, LINC02356, LINC02361, LINC02381, LINC02387, LINC02391, LINC02395, LINC02408, LINC02434, LINC02453, LINC02454, LINC02473, LINC02481,
LINC02482, LINC02506, LINC02518, LINC02525, LINC02532, LINC02535, LINC02541, LINC02550, LINC02569, LINC02572, LINC02577, LINC02579, LINC02593, LINC02609, LINC02614, LINC02615, LINC02643, LINC02684, LINC02688, LINC02693, LINC02709, LINC02722, LINC02724, LINC02733, LINC02739,
LINC02742, LINC02747, LINC02749, LINC02753, LINC02762, LINC02777, LINC02803, LINC02831, LINC02837, LINC02846, LINC02851, LINC02863, LINC02864, LINC02868, LINC02870, LINC02872, LINC02875, LINC02880, LINC02882, LINC02889, LINC02891, LINC02893, LINC02901, LINC02909, LINC02945,
LINC02950, LINC02971, LINC02980, LINC02981, LINC02983, LINC02984, LINC02985, LINC02987, LINC03009, LINC03011, LINC03014, LINC03015, LINC03016, LINC03033, LINC03034, LINC03036, LINC03040, LINC03048, LINC03057, LINC03065, LINC03098, LINC03100, LINC03143, LINC03146, LINC03227
